PMC11313706__F6
Homo sapiens, Harmonizome dataset PFOCR Pathway Figure Associations 2024

Regulatory mechanism of bone injuries induced by fluoride (Pathway Figure Optical Character Recognition, )

Study: PMC11313706
Link: https://pfocr.wikipathways.org/figures/PMC11313706__F6.html
Set type: pathway
Association: protein-pathway associations extracted from figures in published literature
Measurement: association by literature curation

Genes (7):
- BCL2 (BCL2 apoptosis regulator)
- BMP7 (bone morphogenetic protein 7)
- MMP13 (matrix metallopeptidase 13)
- BMP2 (bone morphogenetic protein 2)
- COL1A1 (collagen type I alpha 1 chain)
- MMP9 (matrix metallopeptidase 9)
- FGFR1 (fibroblast growth factor receptor 1)
